Disease: fucosidosis
Species: Drosophila melanogaster
Database: Alliance of Genome Resources disease annotations
Description: An autosomal recessive lysosomal storage disease caused by a deficiency of ALPHA-L-FUCOSIDASE activity resulting in an accumulation of fucose containing SPHINGOLIPIDS; GLYCOPROTEINS, and mucopolysaccharides (GLYCOSAMINOGLYCANS) in lysosomes. The infantile form (type I) features psychomotor deterioration, MUSCLE SPASTICITY, coarse facial features, growth retardation, skeletal abnormalities, visceromegaly, SEIZURES, recurrent infections, and MACROGLOSSIA, with death occurring in the first decade of life. Juvenile fucosidosis (type II) is the more common variant and features a slowly progressive decline in neurologic function and angiokeratoma corporis diffusum. Type II survival may be through the fourth decade of life. (From Menkes, Textbook of Child Neurology, 5th ed, p87; Am J Med Genet 1991 Jan;38(1):111-31)
Identifier: DOID:14500
Synonyms: A-fucosidase deficiency; alpha-fucosidase deficiency; alpha Fucosidase Deficiency Disease; alpha-Fucosidase Deficiency Diseases; alpha-L-Fucosidase Deficiency; alpha L Fucosidase Deficiency Disease
Parent terms: is a carbohydrate metabolic disorder; is a Lysosomal Storage Diseases, Nervous System
Evidence codes: IEA electronic annotation

Associated genes (1):
- Fuca (alpha-L-fucosidase): implicated via orthology, IEA based on FUCA1 (Hsa), Fuca1 (Mmu)
